Organism: Nakaseomyces glabratus CBS 138
Source: Gene Ontology annotations
Aspect: molecular function
Evidence codes: IEA electronic annotation

Genes annotated directly (1):
- CAGL0G07579g: enables, IEA

GO term: phosphatidylserine binding
Binding to phosphatidylserine, a class of glycophospholipids in which a phosphatidyl group is esterified to the hydroxyl group of L-serine.
Identifier: GO:0001786
Parent terms: is a phospholipid binding; is a anion binding; is a modified amino acid binding
